Gene list: BL2251 (HPS5)
Species: Homo sapiens
Database: Harmonizome dataset NURSA Protein Complexes
Set type: protein complex
Association: protein-protein complex associations by identification of protein in complex recovered using IP-MS
Measurement: protein complex by immuno-precipitation followed by mass spectrometry

Genes (143):
- TUBB (tubulin beta class I)
- HSP90AA1 (heat shock protein 90 alpha family class A member 1)
- PRKAR1A (protein kinase cAMP-dependent type I regulatory subunit alpha)
- GIGYF2 (GRB10 interacting GYF protein 2)
- CNOT10 (CCR4-NOT transcription complex subunit 10)
- ACTB (actin beta)
- KIF14 (kinesin family member 14)
- MARS1 (methionyl-tRNA synthetase 1)
- PSME3 (proteasome activator subunit 3)
- LRRC40 (leucine rich repeat containing 40)
- HPS6 (HPS6 biogenesis of lysosomal organelles complex 2 subunit 3)
- HSPD1 (heat shock protein family D (Hsp60) member 1)
- RFC4 (replication factor C subunit 4)
- LDHA (lactate dehydrogenase A)
- TRIP13 (thyroid hormone receptor interactor 13)
- LMNA (lamin A/C)
- SHROOM3 (shroom family member 3)
- PRKACA (protein kinase cAMP-activated catalytic subunit alpha)
- HSPA1L (heat shock protein family A (Hsp70) member 1 like)
- HSPA1B (heat shock protein family A (Hsp70) member 1B)
- CNOT3 (CCR4-NOT transcription complex subunit 3)
- PATL1 (PAT1 homolog 1, processing body mRNA decay factor)
- SEC16A (SEC16 homolog A, endoplasmic reticulum export factor)
- HSPB1 (heat shock protein family B (small) member 1)
- DDX5 (DEAD-box helicase 5)
- HDAC2 (histone deacetylase 2)
- TFEB (transcription factor EB)
- DNM2 (dynamin 2)
- RFC2 (replication factor C subunit 2)
- KIF11 (kinesin family member 11)
- SULT1C2 (sulfotransferase family 1C member 2)
- NUCLEOLIN (nucleolin multifunctional protein)
- TANC1 (tetratricopeptide repeat, ankyrin repeat and coiled-coil containing 1)
- PDCD10 (programmed cell death 10)
- CCT3 (chaperonin containing TCP1 subunit 3)
- EIF4A2 (eukaryotic translation initiation factor 4A2)
- CCT6A (chaperonin containing TCP1 subunit 6A)
- YWHAG (tyrosine 3-monooxygenase/tryptophan 5-monooxygenase activation protein gamma)
- MDC1 (mediator of DNA damage checkpoint 1)
- PDE4DIP (phosphodiesterase 4D interacting protein)
- EEF1G (eukaryotic translation elongation factor 1 gamma)
- ANXA4 (annexin A4)
- RPLP2 (ribosomal protein lateral stalk subunit P2)
- PCBP1 (poly(rC) binding protein 1)
- DUSP9 (dual specificity phosphatase 9)
- TRIM21 (tripartite motif containing 21)
- CCT7 (chaperonin containing TCP1 subunit 7)
- SPAG5 (sperm associated antigen 5)
- BAIAP2L1 (BAR/IMD domain containing adaptor protein 2 like 1)
- GALNT5 (polypeptide N-acetylgalactosaminyltransferase 5)
- ANXA1 (annexin A1)
- CNOT12 (CCR4-NOT transcription complex subunit 12)
- XPO1 (exportin 1)
- HSP90B1 (heat shock protein 90 beta family member 1)
- PRDX2 (peroxiredoxin 2)
- LYZ (lysozyme)
- CLASP1 (cytoplasmic linker associated protein 1)
- DSG1 (desmoglein 1)
- CLASP2 (cytoplasmic linker associated protein 2)
- RPS3 (ribosomal protein S3)
- CKAP5 (cytoskeleton associated protein 5)
- FRY (FRY microtubule binding protein)
- ACTC1 (actin alpha cardiac muscle 1)
- LARS1 (leucyl-tRNA synthetase 1)
- UBAP2L (ubiquitin associated protein 2 like)
- NPM1 (nucleophosmin 1)
- ANXA2 (annexin A2)
- GAPDH (glyceraldehyde-3-phosphate dehydrogenase)
- CCT4 (chaperonin containing TCP1 subunit 4)
- ACTA1 (actin alpha 1, skeletal muscle)
- GSTP1 (glutathione S-transferase pi 1)
- RRN3 (RNA polymerase I transcription factor RRN3)
- CNOT1 (CCR4-NOT transcription complex subunit 1)
- PRKAR2A (protein kinase cAMP-dependent type II regulatory subunit alpha)
- CNOT9 (CCR4-NOT transcription complex subunit 9)
- NHP2 (NHP2 ribonucleoprotein)
- HSPA1A (heat shock protein family A (Hsp70) member 1A)
- CNOT11 (CCR4-NOT transcription complex subunit 11)
- CNOT7 (CCR4-NOT transcription complex subunit 7)
- EPRS1 (glutamyl-prolyl-tRNA synthetase 1)
- HSPA8 (heat shock protein family A (Hsp70) member 8)
- CEP170 (centrosomal protein 170)
- VPS52 (VPS52 subunit of GARP complex)
- HSP90AB1 (heat shock protein 90 alpha family class B member 1)
- RPLP0 (ribosomal protein lateral stalk subunit P0)
- HEATR5A (HEAT repeat containing 5A)
- PDXDC1 (pyridoxal dependent decarboxylase domain containing 1)
- IQGAP1 (IQ motif containing GTPase activating protein 1)
- ARFGAP2 (ARF GTPase activating protein 2)
- EIF4A1 (eukaryotic translation initiation factor 4A1)
- YWHAQ (tyrosine 3-monooxygenase/tryptophan 5-monooxygenase activation protein theta)
- JUP (junction plakoglobin)
- TUBB4B (tubulin beta 4B class IVb)
- MPHOSPH9 (M-phase phosphoprotein 9)
- MDM4 (MDM4 regulator of p53)
- TUBA1B (tubulin alpha 1b)
- MAP7 (microtubule associated protein 7)
- EEF1A2 (eukaryotic translation elongation factor 1 alpha 2)
- DDX3Y (DEAD-box helicase 3 Y-linked)
- POLDIP3 (DNA polymerase delta interacting protein 3)
- KPNB1 (karyopherin subunit beta 1)
- WDR62 (WD repeat domain 62)
- ARHGEF2 (Rho/Rac guanine nucleotide exchange factor 2)
- EIF4G3 (eukaryotic translation initiation factor 4 gamma 3)
- TARDBP (TAR DNA binding protein)
- TUBA3E (tubulin alpha 3e)
- PCBP2 (poly(rC) binding protein 2)
- PFKP (phosphofructokinase, platelet)
- YWHAB (tyrosine 3-monooxygenase/tryptophan 5-monooxygenase activation protein beta)
- ACTL6A (actin like 6A)
- DDIT4 (DNA damage inducible transcript 4)
- DSP (desmoplakin)
- TUBA1C (tubulin alpha 1c)
- PHGDH (phosphoglycerate dehydrogenase)
- VIM (vimentin)
- RUVBL2 (RuvB like AAA ATPase 2)
- TKT (transketolase)
- HSPA5 (heat shock protein family A (Hsp70) member 5)
- CCT2 (chaperonin containing TCP1 subunit 2)
- RPL11 (ribosomal protein L11)
- H2AC14 (H2A clustered histone 14)
- TUBB3 (tubulin beta 3 class III)
- TPI1 (triosephosphate isomerase 1)
- TOP2A (DNA topoisomerase II alpha)
- TUBB6 (tubulin beta 6 class V)
- DCD (dermcidin)
- MKI67 (marker of proliferation Ki-67)
- CDC42BPA (CDC42 binding protein kinase alpha)
- PIK3R6 (phosphoinositide-3-kinase regulatory subunit 6)
- MATR3 (matrin 3)
- RRM2 (ribonucleotide reductase regulatory subunit M2)
- PRDX6 (peroxiredoxin 6)
- RPS27A (ribosomal protein S27a)
- DIAPH1 (diaphanous related formin 1)
- HSPA6 (heat shock protein family A (Hsp70) member 6)
- SCYL2 (SCY1 like pseudokinase 2)
- EIF4A3 (eukaryotic translation initiation factor 4A3)
- EEF1A1 (eukaryotic translation elongation factor 1 alpha 1)
- EIF4G1 (eukaryotic translation initiation factor 4 gamma 1)
- PLA2G4B (phospholipase A2 group IVB)
- CDK5RAP2 (CDK5 regulatory subunit associated protein 2)
- DIAPH3 (diaphanous related formin 3)
- CCAR2 (cell cycle and apoptosis regulator 2)
